Organism: Homo sapiens
Source: Enrichr library Rummagene transcription factors
Set type: gene sets mined from supplementary tables of open-access papers
Resource: https://rummagene.com/

Genes (55):
- AK4 (adenylate kinase 4)
- AK4P3 (adenylate kinase 4 pseudogene 3)
- ANP32E (acidic nuclear phosphoprotein 32 family member E)
- ASPM (assembly factor for spindle microtubules)
- ATRAID (all-trans retinoic acid induced differentiation factor)
- BUB1 (BUB1 mitotic checkpoint serine/threonine kinase)
- CCN1 (cellular communication network factor 1)
- CDC20 (cell division cycle 20)
- CDCA8 (cell division cycle associated 8)
- CDKN2C (cyclin dependent kinase inhibitor 2C)
- CENPA (centromere protein A)
- CENPF (centromere protein F)
- CKAP2L (cytoskeleton associated protein 2L)
- CKS1B (CDC28 protein kinase regulatory subunit 1B)
- CLSPN (claspin)
- DBI (diazepam binding inhibitor, acyl-CoA binding protein)
- DEPDC1 (DEP domain containing 1)
- DTL (denticleless E3 ubiquitin protein ligase adapter)
- ENO1 (enolase 1)
- FDPS (farnesyl diphosphate synthase)
- GNG5 (G protein subunit gamma 5)
- GNG5B (G protein subunit gamma 5B)
- HES5 (hes family bHLH transcription factor 5)
- HMGN2 (high mobility group nucleosomal binding domain 2)
- ILDR2 (immunoglobulin like domain containing receptor 2)
- ITGB3BP (integrin subunit beta 3 binding protein)
- KIF14 (kinesin family member 14)
- KIF2C (kinesin family member 2C)
- MAGOH (mago homolog, exon junction complex subunit)
- MCM6 (minichromosome maintenance complex component 6)
- NASP (nuclear autoantigenic sperm protein)
- NCAPH (non-SMC condensin I complex subunit H)
- NEK2 (NIMA related kinase 2)
- NES (nestin)
- NFIA (nuclear factor I A)
- NOTCH2 (notch receptor 2)
- NUCKS1 (nuclear casein kinase and cyclin dependent kinase substrate 1)
- NUF2 (NUF2 component of NDC80 kinetochore complex)
- PDPN (podoplanin)
- PHGDH (phosphoglycerate dehydrogenase)
- PLPP3 (phospholipid phosphatase 3)
- PRDX6 (peroxiredoxin 6)
- PSRC1 (proline and serine rich coiled-coil 1)
- RAB13 (RAB13, member RAS oncogene family)
- RCC1 (regulator of chromosome condensation 1)
- RHOC (ras homolog family member C)
- RPS7 (ribosomal protein S7)
- RRM2 (ribonucleotide reductase regulatory subunit M2)
- SEPTIN10 (septin 10)
- SLC16A1 (solute carrier family 16 member 1)
- SNRPG (small nuclear ribonucleoprotein polypeptide G)
- SNRPGP15 (small nuclear ribonucleoprotein polypeptide G pseudogene 15)
- UBE2T (ubiquitin conjugating enzyme E2 T)
- USP1 (ubiquitin specific peptidase 1)
- ZFP36L2 (ZFP36 like 2 zinc finger CCCH-type)

Gene set: PMC9061815-41422 2022 635 MOESM8 ESM.pdf-0-HES4 HES4
Study: PMC9061815
